Disease: nephropathy-associated ciliopathy
Species: Homo sapiens
Database: GenCC gene-disease validity submissions
Identifier: MONDO:0022409

Genes (1):
- ADAMTS9 (ADAM metallopeptidase with thrombospondin type 1 motif 9): moderate (autosomal recessive, PanelApp Australia) PMID:30609407
